Pathway: Asparagine and aspartate biosynthesis
Species: Mus musculus
Database: PANTHER Pathway, Enrichment Map gene sets
Identifier: P02730
Note: members projected from human orthologs

Genes (1):
Asns
